regulation of actin polymerization or depolymerization
Xenopus tropicalis, Gene Ontology annotations

Any process that modulates the frequency, rate or extent of the assembly or disassembly of actin filaments by the addition or removal of actin monomers from a filament.

Identifier: GO:0008064
Parent terms: is a regulation of actin filament length; is a regulation of actin filament organization
Regulates: regulates actin polymerization or depolymerization
Child terms with annotated genes: regulation of actin filament polymerization (78); regulation of actin filament depolymerization (32)
Aspect: biological process
Evidence codes: IBA biological aspect of ancestor

Genes annotated directly (2):
- naa80 (N(alpha)-acetyltransferase 80, NatH catalytic subunit): involved in, IBA
- brk1 (BRICK1, SCAR/WAVE actin-nucleating complex subunit): involved in, IBA

Further genes annotated to more specific terms (79):
LOC101734770 dbn1 cttn ssh2 XB5822256 cracd lmod3 twf1 cdc42ep1 hip1r pfn1 asb2 kank3 capg tmod3 fchsd1 sptb LOC100496020 vill hax1 add2 baiap2l2 cyfip1 lmod2 arpc5
nck1 capza2 cdc42ep3 baiap2 arhgap40 kank2 cyrib arhgap28 cdc42ep2 ssh1 cotl1 avil svil hcls1 cdc42ep5 vil1 cdc42ep4 twf2 arhgap18 kank1 ssh3 baiap2l1 gsn LOC100485322 vasp
LOC733735 hip1 kank4 evl capza1 sptbn1 mtpn cyfip2 lmod1 plekhg2 sptbn2 tmod4 abitram tmod2 add1 dbnl flii plekhh2 cyria add3 XB5901009 arpc5l capzb sptbn4 scin
nck2 pfn2 fchsd2 tmod1
